# GOBP_PROTEIN_CATABOLIC_PROCESS

Organism: Mus musculus
Source: MSigDB 2026.2.Mm, GO biological process

protein catabolic process

Members (1239):
Prpf19, Apoe, Ap5z1, Cln8, Fbxl17, Dtl, Lgmn, Kctd10, Zfp598, Chmp3, Bag5, Itch, Psmc3, Idua, Clu, Ceacam2, Fbxo3, Gns, Trim45, Ube2z, Fbxo39, Rnf115, Spsb2, Herc4, Mapk8,
Nell1, Uchl1, Sirt6, Ndfip1, Pcsk9, Glmn, Chmp1a, Lnpep, Anapc7, Anapc16, Dysf, Ccdc115, Malt1, Fbxo28, Ube2a, Fbxo8, Lrrc75a, Man1a2, Derl3, Ube2d1, Psmb2, Marchf7, Pramel43, Socs6, Pin1,
Sox17, Prkaca, Dmac2, Pias1, Ube2r2, Rbx1, Marchf2, Stx5a, Plg, Csnk1e, Gpx1, Fbxo44, Oma1, Psmc5, Ptk2, Ins2, Ranbp10, Znrd2, Nlrp4c, Clock, Rnf8, Tmx1, Cbl, Kctd17, Armc8,
Klhl30, Arrdc1, Smad3, Ubap1, Pcyox1l, Mtm1, Spopl, Psme4, Psma3, Pbk, Ankib1, Trim63, Traf4, Trim40, Tpp1, Ube4a, Fbxo24, Tmub2, Psmd6, Tspan15, Cdkn2a, Arrb1, Bloc1s2, Hspbp1, Psma7,
Csnk2a2, Tgfb1i1, Mmp12, Psmc1, Mylip, Slc6a8, Atg5, Cblc, Otud7b, Fhit, Trim13, Tlk2, Cd2ap, Cdc20b, Tspan5, Klhl32, Fbxl5, Qrich2, Rnf14, Sel1l, Il10, Nupr1, Proca1, Sik2, Klhl6,
Ide, Klhl13, Tollip, Cela1, Abhd17c, Ube2w, Amfr, Svip, Psmd1, Wwtr1, Dennd3, Dda1, Wdr81, Trim30b, Oaz1, Fyn, Utp25, Myc, Cpa1, Epg5, Tdpoz4, Sh3rf2, Cdc23, Hace1, Lnx1,
Ufd1, Rps7, Rnf26, Nrg1, Serpinb1b, Lypla1, Fbxw7, Sox9, Csnk1a1, Smarcc1, C4bp, Trim21, Fem1al, Rhbdd3, Fbxl16, Hipk2, Epor, Lipa, Zer1, Ifng, Gzma, Rnf146, Sco1, Ube3d, Fem1b,
Anapc2, Mmp9, Rspry1, Tmub1, Pramel46, Rnf6, Elob, Mapkap1, Ubr5, Ufsp2, Cpb2, Usp5, Ube3c, Adra2a, Psen1, Usp13, Wdr26, Axin2, Fbxl13, Sgta, Gm11690, Nln, Trim67, Galns, Pramel29,
Asb2, Trim71, Dedd, Rnf19a, Skp1, Fbxl21, Hexa, Crebrf, Marchf8, Ube2c, Adgrb1, Asb9, Caml, Cdc34, Nccrp1, Rybp, Rnf213, Prkn, Smad4, Usp31, Ccdc6, Snrnp70, Ambra1, Mad2l2, Zp3r,
Plk1, Igtp, Zmpste24, Rnf167, Syvn1, Adamts4, Mmp14, Psme3ip1, Rnf121, Psmb10, Kctd5, Afg3l1, Kctd6, Kat5, Derl2, Tspan17, Rnf4, Scap, Snx33, Lztr1, Rad23b, Pramel19, Ube2j1, Gja1, Dcaf5,
Vps36, Ins1, Kctd2, Alad, Rnf144b, Cst7, Zdhhc9, Atxn3, Prmt6, Il33, Ube2d2b, Tnfaip3, Usp25, Pappa, Ppef1, Chmp2a, Skp2, Rnf144a, Gan, Spg11, Edem1, Adamts20, Adamts13, Bmal1, Dtx4,
Neu2, Snx12, Hmgcr, Psap, Trib2, Gabarap, Prep, Slc6a17, Tpp2, Ubxn1, Ngly1, Wwp1, Psma1, Ptpn3, Rnf185, Tmem106b, Fbxw8, Nudt15, Asb5, Tmem67, Nhlrc3, Usp22, Socs5, Pgpep1, Dnajc10,
Psma6, Ubqln2, Irak3, Pabpn1l, Siah1a, Chfr, Socs4, Dnajb12, Xbp1, Ctrb1, Yod1, Asb14, Igf2bp2, Trib3, Bag3, App, Fbxo6, Pmp22, Nlrp4e, Src, Ccin, Grin2a, Hpse, Derl1, Rab40b,
Uchl5, Ctso, Faf2, Trip4, Ctsj, L3mbtl1, Cyp51, Nedd4l, Ascc3, Traf2, Ube2s, Klhdc1, Rnf187, Rnf186, Agap3, Snx3, St14, Sulf1, Flcn, Xpo1, Psma4, Usp14, Fbxl20, Casp12, Tmem9,
Apc, Fbxo48, Isg15, Atg9b, Pramel14, Rnf139, Rpgr, Tmem126a, Psmf1, Psmd3, Usp10, Sufu, Agtpbp1, Klhl4, Cacul1, Ube3a, Otud5, Agap2, Map3k7, Rpl11, Anxa2, Hspa5, Psmb1, Oaz2, Capn10,
Cts8, Bag6, Fbxo31, Gsk3a, Klhl42, Mdm2, Ophn1, Agt, Cul7, Herc6, Hsp90b1, Hsp90ab1, Styx, Lrrc58, Pkd1, Trim28, Pin1rt1, Usp19, Gid4, Nrros, Acr, Rcn3, Dpp3, Irgm1, Wnt1,
Fbxo32, Kif12, Chmp2b, Zranb1, Bcap31, Dnaaf4, Gpc1, Egf, Spop, Armc5, Ecrg4, Snf8, Ctsh, Dnajb9, Btrc, Synpo2, Arih1, Capn2, Man2b1, Proc, Ppp2ca, Rdx, Ube2dnl1, Ubl4a, Ubd,
Sulf2, Trpc4ap, Klhl26, Ankrd11, Rnf43, Calr3, Zfand2b, Rnf7, Zdhhc2, Ndufa13, Afg3l2, Kbtbd7, Lonrf2, Rab40c, Chmp5, Usp35, Ogt, Pramel38, Rnft2, Dtx3l, Ntaq1, Sec61b, Cdh1, Sqstm1, Herc2,
Tnfsf12, Rnf10, Klhl17, Cav1, Siah2, Anapc5, Mkrn2, Adam9, Ctsw, Fbxo4, Kbtbd8, Rchy1, Psma5, Kbtbd2, Ube2g1, Erlin1, Casp1, Tgfb1, Maea, Fbxl6, Selenos, Ulk1, Ntan1, Wdr91, Gga1,
Epo, Gzmb, Rnf5, Taf9, Epm2a, Klhdc2, Klhl29, Notch1, Timp1, Ark2n, Vps37a, Wwp2, Abhd10, Senp1, Rmnd5a, Notum, Ubr4, Gpr108, Grin2c, Stt3b, Sel1l2, Psmb7, Man1a, Trim3, Ube2l6,
Psme1, Pramel21, Hecw1, Pcnp, Anks1, Rnf151, Glb1, Wnt5a, Ubqlnl, Mmp2, Psmb5, Pramel26, Gna12, Oog3, Commd1, Rhobtb3, Lamp2, Adrm1b, Ubxn7, Hectd3, Bfar, Hspa1b, Sorl1, Gusb, Mtor,
Arih2, Ercc8, Psmd13, Fmr1, N4bp1, Casp8, Gba1, Amer1, Hyal4, Spopfm2, Adamts12, Spopfm3, Erap1, Apob, Nedd4, Dlgap1, Klhl10, Pramel15, Fbxo46, Tdpoz9, Rad23a, Sirt1, Ube2i, Usp8, Riok3,
Bap1, Hfe, Cdc16, Rnf181, Il17ra, Ppt1, BC051665, Rnf170, Rnf26rt, Rnf103, L3mbtl3, Nos2, Psmc2, Hectd1, Sumo1, Rilp, Fbxo43, Klhl18, Pramel51, Trp53inp2, Nr1d1, Cul3, Mmp3, Man2b2, Kcne2,
Slc6a7, Znrf1, Zdhhc5, Psma8, Pramel35, Xaf1, Kcmf1, Vps35, Tbl1xr1, Klhl11, Prkaa1, Cela2a, Rragc, Phf20l1, Ctsm, Rnf216, Prkcg, Mycbp2, Erlin2, Irgm2, Filip1l, Fbxo10, Elobl, Ubqln3, Psme3,
Nlrp4a, Pramel23, Timp3, Dtx1, Fbxl18, Ppp3ca, Ube2v2, Foxf2, Map1a, Rnf7l, Gpc3, Ufl1, Timp4, Usp44, Egfr, Zfp574, Psmb6, Fbxo11, Tdpoz2, Lrig2, Bbs7, Nlrp1b, Amn1, Fem1a, Arel1,
Prickle1, Adam10, Trim39, Fbxo22, Shh, Foxo4, Wdr20rt, Plk2, Pitrm1, Trim36, Spsb1, Pramel1, Hexb, Cma1, Laptm4b, Serpine2, Lrsam1, Brinp1, Lrrk2, Chmp6, Vps37b, Klhl36, Ccnf, Set, Fap,
Yme1l1, Sgsm3, Psmd2, Cenatac, Cep63, Uba52, Chmp1b, Atg4b, Pramel11, Nlrp4b, Ctsd, Zfp418, Mmp13, Cma2, Chek2, Mgat3, Ecpas, Fbxo38, Klhl41, Gid8, Klhl35, Trf, Ids, Agbl4, Edem2,
Psmd14, Huwe1, Klhl40, Psen2, Enc1, Zdhhc12, Kbtbd6, Asb11, Anapc1, Kbtbd3, Laptm5, Ezr, Cul1, Mmp20, Trim25, Snx9, Trim38, Stub1, Pramel53, Ddit3, Sirt2, Cul9, Pramel28, Pramel44, Ubxn4,
Foxred2, Sf3b3, Ctsf, Ube2dnl2, Ubqln4, Wdr77, Timp2, Klhl7, Lats1, Pam, Abcb1a, Clpx, Atp5if1, Ube2l3, Tsg101, Arsb, Gga3, Gcn1, Eif2ak3, Ift80, Nploc4, Nsfl1c, Chmp4c, Lyplal1, Srms,
Birc2, Tnfrsf1b, Pdcl3, Cul4b, Ubxn6, Cdk5rap3, Mapk3, Edem3, Rab12, Rlim, Fbxl8, Setd2, Abcg2, Klhl12, Anapc10, Aup1, Cdc27, Ube2u, Grn, Tdpoz8, Atm, Midn, Zyg11b, Klhl3, Anapc11,
Fbxo17, Csnk2a1, Fmn2, Fbxl19, Ubap1l, Klhl23, Canx, Hsp90aa1, Man1b1, Mapk9, Flna, Camk4, Dvl1, Rhbdd1, Nlrp4f, Psmc4, Dcaf13, Phb1, Slc17a9, Eloc, Pramel18, Gabarapl2, Rc3h1, Liat1, Psmd8,
Appbp2, Vhl, Rnft1, Cdc34b, Ube2d3, Fbxl15, Nkd1, Cd81, Plaa, Tcirg1, Fbxo27, Det1, Klhl38, Azin1, Ivns1abp, Pramel16, Fbxl7, Snhg15, Pcsk5, Atg7, Traf7, Aurka, Vcp, Smad6, Gfap,
Ddrgk1, Ddb1, Stim1, Klhl1, Msn, Tor1a, Klhl9, Dmwd, Dnajb2, Abhd17a, Tdpoz5, Ankrd9, Peli1, Arrb2, Rnf25, Foxo1, Ptpn23, Rnf126, Card19, Fbxl9, Anapc15, Saysd1, Klhdc3, Hdac6, Znrf4,
Capn1, Kctd13, Septin3, Fbxo9, Faf1, Rbck1, Ranbp9, 4930486L24Rik, Spsb4, Rnf125, Jak2, Sumo2, Ubr2, Lrp1, Rmnd5b, Pja1, Dtx3, Trim2, Araf, Ipo9, Ctsk, Hspa1a, Psmc6, Clec16a, Pabir2,
Kctd21, Ubc, Map3k1, Rnf180, Ccdc65, Ipp, Afg1l, Oaz3, Ghr, Lpcat1, Ppp2r3a, Kbtbd12, Egln2, Ube2k, Mapk15, Trip12, Sumo3, Ascc2, Herpud1, Rela, Trim30a, Rnf41, Psmd7, Rps27a, Cln3,
Axin1, Nop53, Usp28, Dpp7, Ube2b, Samd9l, Ctsb, Fzr1, Ndfip2, Chmp7, Kif14, Ptk2b, Bag2, Abcb1b, Mdm4, Ctsr, Cul2, Rnf34, Tmf1, Uba1y, Pabir1, Rnf217, Tnfaip1, Irgq, Ccar2,
Nfe2l2, Cop1, Plbd1, Calr, Siah3, Tbl1x, Cast, Lamp3, Rc3h2, Cdk1, Sec22b, Usp9x, Wac, Ncoa3, Fbxl3, Csnk1d, Rnf122, Vps28, Pten, Anapc4, Gclc, Dab2ip, Nhlrc1, Pithd1, Snx5,
Gipc1, Park7, Cts3, Ubqln1, Odc1, Ube2n, Ubr1, Pramel7, Spata18, Cbfa2t3, Ubac2, Pramel45, Psmb11, Dpp4, Uba1, Ctsc, Wfs1, Ark2c, Rnf20, Trim31, Ppp2cb, Vps37d, Lonp2, Topors, Desi1,
Fbxo45, Siah1b, Sdf2l1, Adrm1, Vps4a, Cst3, Fbxo2, Oog2, Ltn1, Ddi1, Pcyox1, Ceacam1, Psma2, Ubl7, Pramel24, Ccdc22, Fnip1, Rgma, Rhbdf1, Nfe2l1, Vps13a, Nrdc, Fem1c, Clpp, Mad2l1,
Rxra, Fbxw5, Neurl3, Fbxl2, Serpinb1a, Ecscr, Rnf220, Wnt10b, Casp7, Vps25, Rab7, Gm12610, Pramel31, Tnf, Apoc2, Gpld1, Tdpoz1, Ppp2r5c, Znrf2, Asb16, Zfand2a, Rffl, Pja2, Rbbp6, Mme,
Anapc13, Kat2a, Oxa1l, Klhl15, Dtx2, Ttc36, Rnf111, Sh3d19, Hspa8, Pramel22, Ube3b, Psmb8, Adam8, Psmb3, Pisd, Nub1, Trim72, Fbxl14, Klhdc10, Uhrf1, Abhd17b, Cts7, Atp13a2, Tmem259, Trim24,
Rgn, Tmem132a, Mta1, Rpl5, Ate1, Crbn, Rpl23, Ywhag, Ube2f, Apc2, Oog1, Cdc26, Pramel30, Stim2, Prkca, Hamp2, Rnf166, Rack1, Trim32, Ubxn8, Cul4a, Cdk7, Sh3bgrl, Dcst1, Uba6,
Kat2b, Mcpt9, Otud7a, Ube2j2, Cul5, Mmp8, Ankzf1, Rnf114, Neu4, Dab2, Naa30, Ube2h, Dcaf11, Fam83d, Osbpl7, Nkd2, Atraid, Klhl21, Akirin2, Asb7, Otub1, Klhl24, Psmd4, Pcbp2, Cblb,
Uchl4, Mfsd8, Psmd11, Cpn1, Pacsin3, Vps11, P2rx7, Ldlr, Ripk1, Il1b, Vps37c, Abce1, Rgp1, Rnf123, Ric1, Psmb9, Rhobtb2, Dcaf12, Marchf6, Paqr3, Usp7, Clgn, Rps6kb1, Smurf2, Vgll4,
Stk33, Pml, Cnot4, Stam, Cbx4, Keap1, Btk, Adamts7, Lyset, Trib1, Asb18, Gzmc, Mib1, Snca, Trim26, Vip, Rara, Fbxl22, Ubb, Uba7, Spsb3, Casp3, Ubxn10, Tbx21, Ddi2,
Csnk2b, Os9, Abca2, Ubxn11, Usp38, F8a, Smurf1, Umod, Ctsl, Pramel25, Pramel41, Ube2d2a, Ccdc47, Afg2b, Trim58, Hamp, Sgsh, Brsk2, Rnf19b, Hgsnat, Fbxo7, Trim9, Dcaf1, Socs7, Disc1,
Ctnnb1, Rnf168, Klhl22, Pramel47, Rnf40, Rnf11, Akt1, Tmem199, Asb1, Snx1, Folh1, Klhl20, Psme2, Tmem168, Ctss, Gsk3b, Eif3h, Bnip3, Nsf, Erlec1, Ctsz, Ctsa, Pttg1ip, Naglu, Pdlim2,
Capns1, Aqp11, Ext1, Ambp, Ubxn2a, Znrf3, Socs2, Nemf, Pramel33, H13, Fau, Tdpoz3, Fbxl12, Pramel42, Jkamp, Capn3, Psmd10, Klk4, Zswim8, Dact1, Tmtc3, Rnf145, Klhl28, Ube2g2, Pramel40,
Usp26, Bcas2, Uchl3, Ubr3, Bnip3l, Cdc20, Ttc3, Fbxl4, Azin2, Ube4b, Get4, Pmaip1, Cops3, Tmem129, Furin, Fbxo42, Ppp1r11, Nqo1, Sharpin, Hyal1, Plk3, Klhl25, Htra2, Vps4b, Lonp1,
Manba, Tiparp, Cuedc2, Ubxn2b, Hecw2, Nedd8, Fbxw4, Trem2, Fbxw11, Ier3, Klhl8, Psmb4, Klhl2, Bcap29

Exact source: GO:0030163
